Transcription factor: CTCF (CCCTC-binding factor) (part 5 of 6)
Species: Homo sapiens
Database: TFLink, small- and large-scale evidence

Targets, continued:
CHEK2, AKT2, MKRN2OS, ATG2A, SNAPC3, RAB6C, TOM1L1, CA7, IRX6, SRD5A3, ANKRD10, EPHA5, CPSF4L, PPM1L, KRT10, OSBPL5, ENKD1, DNMBP, RBMS3, MRPS28, KLF7, CPO, SAP30, TDRD12, IZUMO4,
CORO1A, CMTM5, OR5B21, TMEM198, LUZP4, EP300, ATP1B2, KRTAP10-12, PDE3B, HESX1, TFEC, NUDCD2, ODAD2, GNAI1, DDIT3, NCKAP5L, ADTRP, WIPF3, SYCE3, XAB2, CSRP3, ALPK1, DYNC2I2, GPX8, SELPLG,
LRRC49, CCR8, AHNAK2, ABI1, ZNRF4, CLEC3A, UBE3A, TNRC6A, MEF2D, TMEM17, OR2AJ1, APPL1, RPL23, LBP, AIMP1, SLTM, FYB2, MCAT, FRZB, LAMA1, WTIP, MTCL1, CALB1, FUNDC1, ATP5F1D,
CCDC66, ARF5, SLC17A2, IAPP, CARHSP1, MEA1, BCL10, TRDV2, GAS2L2, DAZAP2, MAML2, DELEC1, APEX2, KARS1, LRFN2, TRAJ40, ZNF611, DNPH1, MMP11, DHRS7B, ZMYM5, FBXW9, ASCC2, CFAP43, RRAS2,
ZGLP1, MLNR, SLC71A2, CNNM3, POLH, LAMA2, TPPP, SPATA7, STRADA, XPO1, BICDL2, ID4, RHPN2, BORA, ABCC2, MAPKAPK5, FNBP1, SYT8, SRRM4, SLC22A17, PPM1A, LRRC41, YBX1, LUC7L, KRT39,
ABHD12, LAMB1, FAM120AOS, SLC16A12, MAMDC4, PTCHD3, CFAP90, TRAP1, LONP2, CAPN12, MBOAT7, SLC16A5, UGT2B7, TJAP1, TTC24, VPS13C, HIPK3, PRSS12, ALDH3A2, MORC3, ATP6V1E2, SREBF2, SDHA, ARIH1, DIAPH2,
RMC1, FCN1, TXLNA, ATP1B3, UBE2O, CCNB1IP1, P2RX6, DNAH7, DUSP12, ZNF587B, NR2C1, C1orf162, PGAP1, GCNT1, SIAH2, FCRLB, COL14A1, KLKB1, PRELP, ZBTB11, MCCD1, LHFPL5, GK5, B4GALT3, PCNX2,
FRS3, NMUR1, C14orf93, C15orf61, DGKQ, NPHS2, PDE1A, GLT8D2, ANKRD24, ZNF433, GPR3, ABHD18, CLTB, SNX17, MRPL50, PCDHGA11, RD3L, PCCA, RBM12, SPG7, CST1, QSOX1, MAP1B, IHO1, PFDN6,
HEBP2, XAGE3, RLF, KCNK1, GAB4, SCGB1C1, F11R, ANKRD27, TTYH3, NTMT2, SAR1B, SLC43A2, CLDND1, ASTN2, CLIC5, TMEM74, KDM3A, TUBGCP5, PSMB4, TMEM204, CAPZA2, PWWP3A, NSUN6, CKS2, HBM,
PSG2, CD101, ADH1C, S100A4, ARHGAP36, INTS13, KHDRBS2, GBX2, DCAKD, MAPK8, HOXA6, TRPV2, HNRNPH3, GBP5, PKHD1, CHST11, CYB5R3, ABCC10, STK3, TSC22D4, ITGA9, TMPRSS15, PRIM1, TGFA, PARPBP,
PROK2, KGD4, LAGE3, SPMIP8, DHRS13, METAP2, TFRC, MSGN1, GHDC, ABCB1, SLC38A12, CXCL12, PRKAG3, RPAP3, RASAL1, ADAMTSL3, HIPK1, FBXO44, NDUFAF2, RAB11FIP2, TTLL4, SLC39A10, MRM1, EID2, ZNF74,
GFPT1, CHAC2, IGLV10-54, SMIM28, EXD3, CLDN16, RBSN, TTC39C, TRMT2B, LMCD1, LACTB2, GPHB5, TMCC2, MATN3, PORCN, ADCY2, GDF2, MRPS16, GADD45GIP1, TASOR, KCND3, UBAP2, ZNF17, TMEM210, PAK6,
DCAF4L1, MOSPD1, CCDC93, KLK7, CST5, DUOX1, SCYL2, KCNJ14, BPI, CSTF1, BTG1, OR2AK2, KLK13, LMTK2, ERCC8, CCHCR1, ACD, TEX38, SEPTIN5, MMD2, WDSUB1, NECTIN1, HAUS6, ADGRV1, ATP6V1B2,
RGSL1, SNRNP70, SEMA6B, SAMD13, FOSL2, ASTE1, ANKRD13C-DT, DNAJC11, ALPG, F10, AMER1, FHL1, ACSS3, FSIP1, TTLL5, TULP4, ZNF69, RIPOR1, MPL, EXPH5, LGALS3, UNC5D, FOXF2, EPB41L1, CROCC,
RBP5, KLHL15, PDE7B, CAPN9, CCRL2, SLC22A14, ATP11C, PITHD1, RELB, OR6K2, TMEM256, CLEC1A, NXPH1, ALG14, CYTIP, ZSCAN26, AADAT, KPLCE, CCL3, PEX12, ZNF816, TTPA, TEX54, DSCAM, RNF41,
SH3GL3, RNF34, C12orf76, DDX6, UGT3A1, C19orf47, TESK1, GABRB3, TSACC, TBC1D9, MAGEB2, NANOS2, PLCXD2, ZNF345, TRIM2, ACVR2A, EPSTI1, CDH10, RPL11, C1orf74, MICU3, TEX101, ARMC1, COX10, LAMC2,
RTN2, REEP4, CIAO3, MYSM1, AIRE, NLRX1, CLIP1, TCN2, GHSR, INPP1, TUBGCP6, NBEAL2, MN1, TMEM88, WDR82, SOAT2, CADM1, ZNF347, ANKH, CDK5RAP2, CDC42, UQCRFS1, ANHX, KIAA1958, ST6GAL1,
UBE2B, SFRP1, RGS6, CALY, USF3, MTX3, STIP1, FIGNL2, SLC22A1, NAV2, GSTM3, ITGBL1, ADAMTS17, ALAS2, INSIG1, SATB1, CD22, PPME1, HYAL3, ATOSB, TMEM65, ZDHHC14, PTCHD1, FCGR2A, BEND5,
SORL1, PCDHB5, SOAT1, GGA3, LITAFD, CCNA2, SLC30A5, SMG1, TRPC7, LSM14B, RAD18, PSMB10, ZFAT, LRRC46, RNF43, GCKR, THSD1, PSMD4, DVL3, ZNF280B, NPM1, RMI2, LRRC75B, NPB, IFNGR2,
OTOR, INSL6, PIP5K1C, ZMYM1, ZFP28, XPO5, TUBB4A, CACNG1, CHD7, CBARP, TIPARP, WDR43, EFL1, HSD17B3, ANAPC15, METTL16, KRT31, SERBP1, SCGB1C2, TAAR9, RGS16, IFT74, OR13F1, DOK3, TUSC1,
SEL1L3, EYS, PITX3, ZNFX1, CATSPERG, RPS20, IGSF8, ARFRP1, ATF3, FGD4, BAMBI, MOB2, ADRB1, PLEKHH1, CABP1, POU2AF1, INPP5E, TNFAIP8, MBL2, RGS4, MBD3L2, PTS, TIMM10B, GPR63, MGAT4D,
AQP3, CSNK1A1L, XAGE5, ST8SIA2, GSN, FUCA2, CBFA2T2, RNH1, PRSS8, MUSK, ARL6, TRAV21, GARIN1B, C15orf62, CRB3, VSTM2L, HIP1, TRIM61, ATOH1, SLC9A2, GATA6, OR5H15, CLRN3, ASXL1, ZNF814,
SLC12A5, ITGB7, C1QTNF1, STOML3, MTRR, PNRC2, TMEM258, OR2I1, KCNIP4, KIFAP3, LSG1, HK1, POLR3K, SPATA16, C1orf21, TEX19, ATP5IF1, BASP1, DHX30, SERPINI2, TMF1, PKLR, C9orf43, PTGIR, SFRP5,
UBAP1L, CYP2F1, OR2B11, OR10AD1, TRBV5-6, SMIM26, ATP6AP1, SRSF7, NLRP12, CISD2, L3MBTL1, CLDN6, ADAMTS14, COX14, RNASEK, IFNA7, GGT7, ANO10, DPRX, R3HDM2, NBPF1, KCNE4, CPZ, PDE6H, COL8A1,
GAB1, SECISBP2L, MIPEP, ZNF253, MARCHF1, ELOB, GALNT7, RC3H1, CENPC, STEAP2, SLC30A3, CFAP184, MAB21L2, TMEM47, VAPA, CACFD1, CSPG5, CD9, CMTM7, ACTR8, IK, PIP4K2C, OSBPL8, ATAD1, CNBD2,
SPAG11B, SENP6, PWP2, TEP1, ARHGAP1, BNIP3, MMAA, SMIM10L1, LIPI, TBX18, TMEM270, SELENOV, SRSF11, CYP2C9, HLTF, ATP1B4, NINL, IGKV3D-15, BMAL2, TSHZ1, DMC1, CRYBG3, ARNT2, NUP133, ZFTRAF1,
CXCL5, LRRTM2, KIF4A, CHURC1, ZNF479, ITGA5, TF, HSPA4, R3HDML, TRIM44, ENTREP2, LCTL, ARID3B, TRGV10, FAM209B, PCGF5, MX2, LRRC14, ALG8, OR8J3, ZNF723, SLC7A1, PDE8A, C11orf96, SPATA24,
ANGPTL7, CP, HDAC3, PPY, EIF6, PIGO, ACSM5, ABCB4, C19orf44, KCNQ3, NLGN4X, RS1, RFLNA, SACK1B, ERG, WDR18, PODXL, GUCY2C, PRPF3, TSHR, ARL5C, HYOU1, INS, PCIF1, GPM6B,
LRP8, PSMD12, FKSG59, OTUD7B, LINGO2, GPALPP1, PLPP7, TNFRSF4, ZNF850, PIK3C2G, CBLN1, GTPBP6, CPED1, ERVV-2, TMEM98, TRBV4-1, FAM162A, USP41P, MCU, HTR3E, CDCA5, CLEC4E, DGLUCY, AKR1E2, PTPRN2,
GRM6, IER3IP1, MAPK14, NKAPL, ARRB2, EVC2, PTH, CALU, RASSF2, GRAP, GADD45G, DNAJA1, ROGDI, AMACR, TMED2, CELA3A, TNS1, FAM32A, PPP2CA, FCSK, ZZZ3, TBX6, CARMIL1, GARIN4, UBE3B,
PLSCR1, HSPB6, TSC22D1, ZNF10, TERF2, SETBP1, SERPINA3, EDAR, GBGT1, SPATA31J1, TRNP1, TACC3, IL17F, NPAS1, CCT2, PI4K2B, BARHL1, DOK4, RASL10B, RAB3B, CARMIL3, TMEM132B, ACTL6B, C11orf98, ESF1,
ZDHHC1, GLUD1, PNLDC1, ZNF33A, HTR5A, MYL7, ZBTB41, ZNF2, ERI1, CAMK1G, SMIM20, FDX1, SPACA3, NANOGP8, ZC3H11D, PRICKLE4, KLHL35, PELI3, GALT, GEMIN2, CIMAP1C, TMEM191C, CD200, MUC2, ANKRD30BL,
CAMK2G, AP3D1, GOT1L1, NTAN1, PLA2G4F, SNX12, FBLL1, MYH6, DGKE, SNPH, MCF2L, ALDH6A1, RECK, RNF208, EPS8L1, TRIM14, RTCA, AASDH, PTPRZ1, SLC22A16, ZNF254, LMF2, MTFR1L, ITPA, KAT2B,
OTC, KRT17, SOCS5, TRIM49D1, PNMA3, CDC42BPB, FGFR1, WDR11, EDNRA, SPPL3, MYDGF, PLEKHF2, ZNF660, TMEM132D, ZNF585A, ZFP14, CYSLTR2, CAMSAP2, ZBED3, LZTS2, IL17RB, PRR23E, KLF15, MT-CO2, NSUN5,
KIAA1614, ARSD, FZD8, RAB5A, DDX53, ZSCAN21, MT-ND4, UCHL1, CCL18, ARID1A, GFER, NPFFR1, CT45A7, CIPC, DDX21, DIS3L2, ERGIC1, UBTD2, MPZ, CECR2, MUS81, IGLV3-19, ATF1, CCNYL1, BTG4,
GJB7, ZNF701, PKMYT1, NEIL2, OR2AP1, FAM25A, LCE3E, USP17L24, COQ4, LZTS3, DMRTB1, DENND1C, CARD6, AKTIP, HTR7, FAM228B, GGT1, STMN4, LRRC27, ZNF90, TRBV7-4, LCN9, GTF2E1, IDNK, ZC3HAV1,
HAPLN2, GPS2, PCSK1N, NEO1, SCAND3, TCEA3, TMEM222, DYNLT2, DPY19L2, ABT1, PHC3, ASB7, SMIM21, ZNF605, CYP51A1, SPRN, ZNF503, PPP1R3F, ZFAND2B, SLITRK1, SIRT2, SHROOM2, TNFSF9, MED6, COL4A4,
TEX30, CLTA, MAGEE1, SLFN12, SCYGR7, TTLL1, MIF4GD, YJU2, PARD3B, EXO5, MYOM2, TJP3, SLC25A40, CA3, U2AF1L4, SLC25A11, LRRC2, ZSCAN5B, AVP, REC8, ESR2, EML5, PKNOX1, CXCL2, ABHD17B,
BLNK, LGALS12, ZDHHC21, SNRPC, ANKMY2, ATG4D, CCDC146, RBFOX1, CFAP20, CHRD, ATPAF2, FAM110B, TAS2R3, CDKN1B, VIT, RIOX1, ZNF626, TMEM205, CCDC22, NICOL1, C18orf21, C17orf58, GOLGA1, TDRD10, CPA5,
ARB2A, OR1Q1, PARVA, ZNF544, CRYGS, TRAV12-3, STK38L, ZFP42, GPR174, LCN6, VPREB1, RIMKLB, LRRTM4, CDK18, KRT8, LPXN, B3GNT8, GMPR2, TRIP4, RARS1, SFN, HOXC8, COPS2, SEPTIN6, MMRN2,
SLC2A10, SLC4A1AP, KRTAP5-11, BRF2, ADAM19, KRT76, PIGX, PRORP, PCDHB7, PRSS42P, CT45A5, STARD4, RPS27, SEMA4A, LGR5, ZBTB1, OR10J1, TLE7, MRC2, UXT, ZNF696, PRPF31, ANKRD20A8P, LTV1, TCTN3,
TRAV4, ATXN7L2, SPINK13, IGSF22, GFRA2, WASF2, ZNF704, IRF4, POLR1H, TRPC5, PRKD2, POLR3B, KCNK12, STAT5A, HCRT, CTCFL, LUZP6, TRIM48, TAMM41, SKI, TXNDC9, TRIM9, SSNA1, F2RL1, RGS17,
TTC23L, GPR18, WDR35, ZSWIM2, KIF14, GPR68, KRT82, SLC25A47, ATP11A, C2CD2L, ZNF771, GAS6, MTREX, TSPAN12, SMIM32, FAM221B, UBE2I, DRP2, MATN4, FBH1, ZNF461, MTF1, KHDC3L, HOXB2, SPEG,
GOLIM4, TMX2, C19orf67, VPS45, SPPL2A, EXOC3L4, MEGF8, KCNK7, GNG11, OR4C6, NDST4, NMNAT2, UBD, SBNO1, RAB21, GPR61, LMOD3, PHF19, FAM24B, SOX13, CYGB, RBM20, AMER3, TMEM248, JDP2,
NEK3, ZNG1C, ALDH1A1, POLR3G, PCDHGB3, PTPRD, C20orf144, MAP3K15, STK38, CYB5R4, RAB7B, POLR3E, GP6, LDLR, RGS12, NOP16, IL10RB, CIBAR2, ALOX15, SUPT16H, VENTX, MYBPC2, MT-ND5, PVALEF, RGS1,
ZNF607, GARIN5B, KCNA3, LVRN, LRRC40, PSMB6, CA5B, IFT27, CARINH, CD244, ANKRD26, NDNF, MRPS10, PSD, ARL2-SNX15, CNTNAP4, RNF39, PLAC1, POM121L12, IGLV2-18, FMR1, SCMH1, SCN11A, POC1B-GALNT4, ZC3H11A,
RPS6KA2, POLE2, TMEM54, KCNQ1, SENP3-EIF4A1, UGT2B11, BRINP1, C12orf60, CA13, DLX6, CCL7, IDH3A, SLC25A15, TMUB2, CLRN1, EREG, CXCR5, ZCCHC13, SFTA2, CNKSR1, TMEM184A, ZNF460, MUCL3, MEF2B, ANOS1,
C10orf67, MTX2, SACK1E, FBXL9P, ARMCX6, ATR, ZNF623, KIF2C, GOLT1A, MDN1, RNF31, BUD23, IPPK, COQ8A, CCR1, USP12, GPR158, PCK1, KYAT1, ZSWIM1, GPA33, CTSV, GC, SLC5A8, TECTB,
DHFR, PUM2, NR3C1, IGLV5-45, TM4SF20, MIA-RAB4B, NMBR, NAP1L5, OR2W3, SLC5A5, ITM2C, PDHX, SACK1H, ZNF444, CFAP46, DNAL1, PPP1R2B, TSPAN13, HIF1A, CDC37L1, ARPC5L, CRIPT, TAOK3, GPSM2, HSD17B13,
TMEM215, INTS6, P2RX7, PHF3, NHLH2, CACNA1A, CASP8, NUMA1, KCNF1, ZDHHC18, KDM6A, NRAP, AKR1B1, MYEOV, FAM13C, CCDC85A, ACTRT2, SLC47A1, RHBDL2, IGLV3-16, TMEM158, TPRKB, UBE2D3, TEAD3, CDC27,
ARHGAP32, INTS15, ZNF429, DDX23, SNTG1, PTPRG, OTUB2, CDRT4, PIGS, C1QBP, MEX3A, DEFB115, KCNJ11, ZFYVE28, SNTA1, DIPK1B, HSPA4L, C2CD4D, B3GALT4, MTCH1, CGREF1, FNTB, MTRNR2L3, AKT1, ARMH4,
ZNF385D, GLRA1, ALDH1B1, APELA, SMO, SACS, OASL, ADD2, ISCA1, H1-0, TAF5, CHMP2B, PLXNA3, SUPT20H, SPTB, RAB11A, MPP3, GUCA1A, ZP3, OR10G2, CATSPERZ, SLC17A6, CD72, TNFSF13B, MRNIP,
NEUROD2, GALK2, MEX3B, C16orf95, AHSG, ST6GALNAC6, PRAMEF12, GCLC, SLC4A3, GALNTL6, MYOD1, HPS4, DSE, RFX6, SEMA7A, AHCYL2, PARP16, COMMD9, BRD3, HROB, TMEM177, LRRC9, TRPV5, IFNB1, CYFIP2,
AICDA, USHBP1, POLDIP3, TIMELESS, ELMO3, SDE2, SLC1A1, WDR48, SEL1L2, ORC5, TMEM151B, TMEM201, ZNF79, BTBD1, PTK2B, FMNL3, BRF1, VPS13B, CEND1, MX1, RPS18, NCAPD2, DBH, LRRC34, MORF4L1,
SLC51A, CATSPERH, PAX8, IFNAR1, FGF19, OC90, KNL1, EHBP1, IL4I1, OR13G1, PCDHAC2, DYNC1I1, TTC22, TRPM7, GPR183, NEURL2, ICAM4, PPP1R2, TRBV14, DUSP26, AKAP9, CT45A9, POLR2D, OLAH, ABL1,
TMOD4, TMEM59L, PEX1, DMBT1, CTBP2, GALR2, LSM2, TM6SF1, MCL1, CD24, CEBPB, TNFRSF25, COMMD6, GALNT8, WASL, NRL, RPTN, LY6G6D, IGFBP3, ARMH1, RMND1, TTLL8, KCNN4, NEURL1, CD52,
TAX1BP1, PRPF18, PSME1, OR9G4, ATG3, TRAJ45, RUBCN, RABGGTB, ADGRF5, CFAP299, PHF1, NISCH, IGHV1-24, SLC2A3, COX8A, ZNF587, RBBP5, OVCA2, DSG4, TEX26, TYRP1, DLK2, THUMPD2, TNFRSF6B, ZBTB46,
UTP20, STAT2, ECT2L, PABPC3, PKHD1L1, GRB14, AHSA1, STK31, LINC02203, SKIC2, HEMGN, ADAMTSL2, PRKAR1A, GUCY2D, HAP1, UST, GCDH, RPL15, PRR5L, ARIH2, AAMP, SEPSECS, RAB9B, HUWE1, CCDC171,
PCMTD1, SEC61A1, MRGPRD, RPAP2, IL17D, FIP1L1, PER3, AGRN, BDKRB2, DEGS2, TRAPPC10, DLL4, TMEM268, MRPS35, NUDT22, RBMS1, CDH4, CTNND1, CD109, GEN1, PTPA, KCNAB1, GGT5, CD300E, ZC2HC1A,
RBPJL, ACTR3, CENPN, ARHGEF39, YDJC, LCE2A, SMPD4, SPRR2D, DDX3Y, EIF3H, RBMS2, HCN2, LRRC47, ZSCAN12, NTNG1, CD5, HECW2, TBCE, GVQW3, SLC2A11, PSME3, SSPN, SGCD, TCEAL7, HLA-F,
UBE2Q1, FMN2, ZNF557, IGLV3-21, CLEC4M, TRAJ53, IGKV2-28, PIK3CB, REEP3, H2AC14, MAP9, WDR44, SERINC3, XPR1, VSIG10L, GARIN3, ZNF558, PROM2, RRM1, IGSF3, CYP20A1, ZNF439, HERPUD2, QPCT, SMIM10L2B,
EIF1AD, UNC80, MPDU1, MAPRE1, ATP10B, TUBA4B, UBQLN4, SIX5, NUAK2, EMB, TXN2, PATL1, LMNB2, GAR1, CALHM2, PAGE5, PSMA2, DRD4, TBCK, CRISP3, GSPT1, CDH8, CHRNB4, TRANK1, PRIMA1,
WDR54, CCDC28A-AS1, ASH1L, CCL27, ZNF713, TMEM115, ADGRF2P, AGTPBP1, FBXO8, SDCCAG8, BLVRB, DNAJC14, SIK1, ZNF282, PSMG2, CMBL, MARK3, DNASE1L3, HEXD, FAT4, GSTA2, CAPN10, ACLY, RTKN2, ZNF286B,
GSTA1, ZNF16, ZNF280C, TMOD1, SREBF1, SRRM3, MROH7, IER5, PTRHD1, RNF170, MON1A, RRBP1, ARHGAP35, SAMTOR, HCAR2, CD96, ME1, MROH2A, BORCS7-ASMT, VEPH1, RPL17, HAUS1, TTLL7, SERINC2, ZNF470,
MRPS15, KCNC1, FOXB2, AGXT, AQP7, ZFP62, LALBA, IGKV1-5, PSPN, IL11, NR5A2, MARCHF2, EIF4E3, CCDC50, KCTD15, IGFL1, STAM, AURKC, MRPL13, COG7, MOAP1, SRSF9, EXOC3L2, S1PR3, EPB42,
MKX, FXYD3, PRSS41, GABRB1, LOXL4, DHX33, PRAM1, MRPL35, UBE2F, FAIM, GALNT2, PPP2R2C, ATP23, GGT6, DIPK1C, PDE1B, C1orf54, FIBP, RHOG, TEX22, CPTP, IGKV1OR2-108, B3GNT7, TBPL1, KLK6,
AMZ2, SLC12A7, PPHLN1, CCKAR, TLCD1, KCNH3, HSPA1A, NACA2, ADH5, FXYD5, DLG3, COPS7A, MROH5, UQCRHL, ELOVL7, CFL1, EIF2B1, TMEM52B, SPART, ATP4A, NRDC, RPS27L, LURAP1L, LRRC10B, NDUFB5,
NOL7, SYCP1, BEX2, TBC1D17, BEND2, MDH2, SMAD1, GLG1, GDF7, KLK1, OSR1, WDR83OS, ARSI, TTC16, PSKH1, FNDC10, TTC14, C9orf85, SEC24A, KDM4F, COLEC11, REG3G, UNC13C, ZNF266, NT5C3A,
IGLV3-32, C16orf54, SLC47A2, STAP2, SRGN, POFUT3, POU2F1, SGK1, NPHP1, ZNF430, ELFN1, FAM133A, OLIG3, GOPC, ARL2, PTPRC, VRK2, PCARE, LOC112694756, CDCA3, ABCD1, COX7A2L, LEMD3, SCG3, KIF1B,
OGFOD3, SFTPB, AXL, MARCHF8, CPN2, RANGRF, SFRP4, AGO3, HACD4, NR4A3, TRPS1, HLA-DOA, FAT1, AXDND1, CDH7, DKK1, ECH1, TEX13C, SCYGR3, ERMP1, KRT73, FRRS1L, METTL21A, HNF1B, USP2,
LMNTD2, PAGE4, ARL4D, CHUK, ELF1, NDRG3, TIMCC, CNOT8, RNASEL, TMEM62, RPS6KA1, CAPZB, OSBPL11, DGCR6L, PMS1, TMEM132A, TRAV8-4, ZNF468, CYLD, C2orf42, PCDHGB6, FRMD4A, ACADVL, OTUD5, CNKSR2,
EDN3, ELOVL4, DUT, CXorf49, XPO6, MCCC1, NPSR1, TMEM191B, TRIM71, BCL11B, TMED9, TBX2, OTX2, PREX2, ZNF706, HNRNPA2B1, MARCHF10, LRRC3, CFAP298, STARD9, PIP4P2, SFT2D3, NAT8, ARHGAP12, FAM227B,
LILRB2, ZNF407, OR56A4, ALDH2, SENP1, RUSF1, GRSF1, KCTD7, GABRQ, GRN, FGF5, CDHR3, WFDC10B, RNASEH1, GPR37L1, ATP2B1, WDR12, USP6, CBX3, HBS1L, TSPAN14, ADAP1, TMPRSS4, RBM34, GPR75,
RBM11, CCNDBP1, GABBR1, KRTAP8-1, NCOA3, ARID5A, ZNF383, SPAAR, LARP4B, H2AC20, TMEM212, COX6B2, ITGB3BP, STXBP6, FIBCD1, ZNF175, ZNF169, PRMT3, GGTLC1, CYP19A1, RIC8B, TAGLN3, RBM33, NINJ1, HERC3,
SELENOH, MRPS6, NAF1, MPPED2, NMI, FOXD2, CNGA4, CIAO1, KLF3, DMAC2, PCDHB8, ZYG11A, TRAJ50, PLCB2, RFPL4B, CTBS, KCNJ5, COL5A1, HPR, MSN, TMEM79, ANO1, HLA-B, LGALS3BP, TBPL2,
AP1M1, METTL3, DDIT4, SETD1A, GNG2, OR10H3, SETD1B, TCHH, PSMC4, MAGIX, CHST3, ETV4, OR4C3, FMOD, ERVFRD-1, FRAT2, ELANE, MAP2K1, TAGLN, SOX11, ESCO1, MRPS18B, CEP295, CEP55, OR5I1,
STOX1, C7orf25, ANKRD20A3P, TRPM5, NUDCD1, SSX5, HMOX1, DTNB, HOXA1, DRC11L, PABPC5, TTC5, NACAD, OTX1, CNOT9, SMARCA2, MIR1915HG, OR11A1, LRRC61, SGIP1, FPR2, TUBA1B, GRHL3, CD164, ORC4,
CYRIB, PXN, RAC3, RCAN3, PNMA5, ATXN7L1, ZC3H18, ZBTB43, SAA2-SAA4, AGPAT2, NUDT8, PRR16, XRN2, C6, DLAT, OXCT1, CZIB, FAM167B, LPCAT3, HSPBAP1, CWF19L2, STRA8, CNIH4, EGLN2, ADCYAP1R1,
EXOC3, CYP4A22, CUZD1, GPR142, CHCHD3, AARSD1, POLG, TRAJ54, FAM234A, ZNF365, HAUS2, CREG1, LIN52, FGL1, OR51V1, ARHGEF18, IGLV3-12, CYSTM1, AHDC1, SI, TMLHE, STEAP4, C2orf66, ADGRG3, TTC36,
METTL24, NPTX2, KRR1, PRICKLE3, OR6C76, ITPRIPL1, TGM5, DHTKD1, VEGFA, ASB12, CPD, JAGN1, FASTKD2, PIGA, UCK1, ARRB1, HTR4, ARG2, ARL6IP1, GABRG1, GANC, KAT8, BRK1, IFT88, FHIP2B,
RPS2, BAD, TYMS, HTN3, CYBB, CCDC186, AZIN2, LIMCH1, LY6H, FBXL3, SH3BP5, ACOT11, LAPTM4B, ABCA13, CCDC182, KNCN, CHRM4, ZNF146, TATDN3, PLD1, SLCO4A1, IDO2, PGK1, PAEP, STPG2,
TRIM56, SMIM15, USP38, PHKB, LDHA, TDRD6, FAM227A, MYEF2, KLHL17, ADORA3, SLC38A6, MPI, CAPRIN2, MINDY2, AZU1, TAL2, RGPD8, HSD17B1, FOXI2, IGHV3-35, WDR4, IL4, ACTA2, HTR6, OR9I1,
SESTD1, KLF5, CCZ1, CDAN1, RAX2, PIWIL3, GNRH2, PRDM1, KRABD4, FOS, ZNF19, PDK1, ZNF107, ZNF436, CFAP210, POLA2, OR10A5, SRPRB, MARS2, IGHV2-70D, SFSWAP, HCFC2, FEV, ADRA1D, DUSP21,
JCHAIN, GAL3ST3, GALNT11, TNR, ZBTB10, MISO1, ZBTB44, MDGA1, TNFSF12, SAMD4A, MPC1L, CALML3, MEAK7, MCUB, PDGFRA, SLC9A1, ZDHHC4, PODNL1, IQCH, STC1, GCLM, EMP3, HOXC12, MKS1, ADGRF4,
MYL1, TRAV8-6, MAP3K10, ARFGAP2, ZWINT, PRG2, AREL1, NUCB2, MEI4, SLC25A2, TSLIG1, RABEP1, IFNAR2, ADGRB2, SOST, EPS15L1, MLLT1, RABAC1, TMEM86B, BPIFC, DNAH6, FAM9A, DYRK1B, NRROS, HES4,
KDM1B, ATP6V1C2, TLR2, TRH, SLC25A33, NSUN2, PSMD7, EHF, CNOT2, LRRC15, ACTN2, PLEKHA1, ESYT1, ALMS1, PLA1A, RFESD, RNPS1, PITRM1, NMD3, BORCS8, CRYZL1, GARRE1, C1orf50, CD83, SPMIP5,
COL19A1, TRDV1, NDST2, GABRA4, DDX24, SLIT2, ARSG, SMG9, GPR149, GREP1, IVD, PRAG1, KCNC4, ESM1, NCAM2, GIGYF1, CFHR1, CD207, KMT5A, BBC3, GPANK1, ITIH6, SIGLEC14, RARG, BTN3A3,
TBC1D21, SLF1, PRKCB, NUTM1, MED4, NDC1, BAG5, NDE1, XAF1, GCH1, IFNL4, TFR2, TRBV6-6, GYS2, TGFBR2, HADHA, HMCES, CERK, MACROH2A2, OR6C65, OTOGL, EEF1D, AK9, UBE2R2, IGLV1-47,
GASK1A, ITSN1, ATG7, RPS6KC1, RTF1, IFI27L2, ATPSCKMT, GMNC, THEM4, BUB3, CCDC106, LHX9, DNAJC24, MYOF, ANKDD1A, RBM27, E2F2, ONECUT3, SARS2, TOMM70, PF4V1, OXGR1, IGHV3-73, SYNPR, CIB3,
CNTN5, GPC3, TATDN1, NRG1, TEX13B, FAAP100, CST7, GPR143, ZNF584, ZCCHC10, DLX5, FAM9C, MRM2, XYLT1, ZNF595, CCL14, CD86, ZNF507, TRO, DPYD, DCTPP1, SPTBN1, MADD, EPHA2, QTRT1,
SLC35G4, CCT3, MAP4K5, ZNF598, RSRC2, ENPP1, LNPEP, POLR1B, SLC26A6, MINPP1, MSH3, CXCL9, SLC49A4, SPC25, FZD3, ITGA2B, FBLN5, UFSP2, KLHL28, NUBPL, HJV, TRAF3, KIT, ATF6, EXOC8,
MLYCD, HSF5, FGF23, VIM, GTF3C6, RNF123, RBM41, RADX, KIF20A, COPZ1, ACSM3, NCAPH2, AJUBA, SEC61G, IGDCC4, IGHV4-4, TSFM, STXBP3, TECR, KLRC1, UBE2J2, MPP1, DYRK4, NUFIP1, ZNF141,
GPR141, TCAIM, CCDC179, CD300LF, SYCE2, EIF3F, ZNF511-PRAP1, RALGAPA1, SLIT3, A1CF, GOLT1B, GFUS, NGDN, CD8B, KCND2, SEH1L, NPC1L1, SLC29A1, CPXM2, UGT1A4, OR4N2, TM4SF19, GCAT, LGI1, GSTM4,
PPID, SAP25, OPA3, USP33, CHMP2A, ATAD3B, SEPTIN1, MROH1, STRN, RUMY2, UBFD1, RPAIN, MEF2A, TSR3, CASC3, NCMAP, TRAPPC2L, CAPN14, MRPL32, CD79A, AGPS, RECQL4, MED11, RBAK, MORC2,
MCHR2, HELQ, SEC31A, OR10R2, FIGNL1, RPLP1, OAT, SNX19, MAPK9, FLT4, TOR1AIP2, FKBP1B, FAM184B, TMEM252, AFG3L2, CRADD, C1orf115, ATAD5, FKBP4, PSG5, TMEM235, TNRC18, COMMD3, TMEM190, PPP1R42,
PCDHA12, ZFP1, ACBD7, ZNF654, EHD2, SAMD11, KLHDC8A, RNASE7, GMNN, POLM, USP5, CCDC102B, SLC20A1, POU2F2, CEBPE, AFF2, TAF6, CPQ, POP5, MTA1, ERMARD, DPM1, MYLIP, ACOT9, OSR2,
ALG1, KCND1, INHBB, SF3B5, HDAC8, ZBTB8A, RYR2, EXOC7, FKRP, RPL10A, FFAR2, HHEX, LIPE, CIZ1, ADAMTS3, SNCAIP, CALR, ZNF502, TOGARAM2, DNAH10OS, SPAG6, MPLKIP, LGALS2, PCBP1, HK3,
TMTC3, PPP4R2, MRPL51, RBM3, CDKN1A, IL36B, CASKIN1, TMEM147, CD14, ZNF674, RAD9B, OR51H1, CFAP57, SOCS7, ZNF391, MORN3, MOV10L1, LRRC4, TMEM129, NCLN, ZNF562, HGFAC, NEGR1, KLHL24, MROH9,
ENPP2, SLC1A7, SMIM12, GLP1R, KRT19, MPP4, MFN2, CCDC200, RGL4, BRI3BP, TMEM41B, SLC26A4, IFI6, TMTC4, RAB11FIP4, SDHC, TNFRSF11A, COPZ2, PPTC7, TPCN1, KAAG1, APOBEC3H, OLFML1, ZNF212, CNDP1,
GCHFR, TMEM131L, RNF138, MCC, SH2D3C, AGER, STMN2, SCN5A, ZNF423, SAXO6, NANP, FAM174A, ATP6V1A, RNPEP, TBX3, MUC4, GPN1, PKD2, FBXO30, KCNJ1, HEXA, PHACTR4, LPCAT4, DNAJC6, NDUFAF4,
SGMS1, TAF7L, NATD1, ZNF766, VSIR, FBXO6, NUP62CL, SMCO3, PCDHA8, LYSMD1, WDR89, DIRAS3, MTMR12, OPRK1, OAF, IL6, CAVIN4, LLPH, PSTK, MAP2, WDTC1, HOXD4, AP1S2, CHST13, APEH,
ABHD13, MDFI, NLRC4, VDR, ZBED10P, ZNF316, NDUFB4, BZW2, PTPRE, LGALS9C, EDDM3B, IGHD6-13, MB21D2, WFDC1, CHRNA5, LANCL2, ATP5MF, SUN5, TMEM91, DOCK9, CHIC2, ACVR1, TAS1R1, XIRP1, FDX2,
SRP19, RSPO2, FNBP1L, B3GALNT2, ORC6, SCFD2, EVI2A, YAF2, SOX21, ZNF829, TCF15, MIS18BP1, PAPPA, TLR8, TYK2, ATP6V1G2, CLC, CLDN23, OR2L13, GPR15, EIF4G3, TLK2, NANS, DPM3, LRIG2,
IGHV3-53, GRIN3A, PLCXD3, HNRNPA3, CCNL2, KRTAP22-1, TAS2R40, CHD9, DOCK1, STAC, PLPP3, PQBP1, CAGE1, B4GALT7, MYO6, ADARB2, UNKL, SCLT1, MLEC, SDSL, OSBPL10, RPL8, UGT2B15, GTF3C1, MAGEC1,
TRAPPC1, AP1S1, FNDC8, UBE2E3, SERPINB5, AP3S1, HES6, RNMT, FGL2, PRR23B, RIPK2, BTF3, PEX6, PPIL6, PSD3, SMG6, WSB2, RHOV, MEN1, CENPU, RAB35, ZNF367, TEX2, TSBP1, SHFL,
DNAJB6, AUNIP, KATNA1, HRNR, UBE3D, TMEM216, SPNS3, RCBTB2, MRPL22, RETREG2, SERPINA6, IDUA, RAP1B, ABHD15, PRR22, RAB24, ACKR3, SWT1, ANKRD30A, DVL1, SP140L, ARL10, COL4A6, PURG, CFDP1,
MAPK13, SPATA33, CA8, SHROOM3, EPHB1, SYNGAP1, MED7, ABLIM1, TTLL12, ANKRD20A2P, MESP2, DOLPP1, RNF103, TRBJ2-2P, RHPN1, FBXL6, REM1, TBC1D2B, IL17A, LYN, C3orf70, CFAP95, ALDH8A1, RAB6A, TMEM92,
GTF2H5, C2orf69, STAM2, NUBP2, CAMSAP3, UBL3, SKAP2, SPRR2B, TMEM80, R3HDM1, SLC38A4, ZMYND12, SV2C, ECE1, MYG1, DNAAF11, EEA1, TBC1D10B, ZNF737, GPX4, RTP2, ZFHX3, ERCC6, ANKRD36B, TLNRD1,
DENND4C, PTTG1, CCDC116, PPP2R3C, RBM25, SLC39A14, CALCOCO2, COL22A1, KAT6A, EMG1, SPIN4, DELE1, PCF11, STX7, SIX4, SCLY, PLA2G7, MRPS25, CABLES1, COMMD2, GLTP, SERGEF, MAML3, EEF1E1-BLOC1S5, CFAP45,
CTNNBIP1, SPEF2, ENDOD1, GPATCH4, C9orf78, ANO6, ST3GAL5, CNTNAP2, GLS, OR4K5, ZBTB8B, LHX1, ZNF621, AKIRIN1, USP53, CSN1S1, TXNDC16, PURA, ASF1A, CDPF1, SPRY3, TPTE, RETSAT, HBEGF, NCOA6,
SNX3, ICOSLG, CHST4, HAS2, RAB30, ANKLE1, CD80, LDLRAD2, ATXN1, MYADM, ZSCAN22, TNRC6B, ZNF134, RGS14, POLK, FGD6, KIF9, GRAMD1A, ZNF717, THSD4, LMAN1L, MYCBPAP, KIFBP, SLC61A1, PBRM1,
DKFZp434P228, LRRN4CL, HOXB4, SLC23A2, CCDC34, SIRPB2, SLC11A1, DIRAS1, HSD17B2, SLFN11, LRAT, SLC39A3, MLLT6, MSANTD2, HACD1, NLRP6, ZNF714, NR1I3, DIXDC1, UBE2Z, ZNF428, CTNNB1, HAND2, TRAPPC3L, RAB40C,
TMPRSS2, RPUSD3, PRICKLE2, ZNF510, BEST3, SOHLH2, SNTG2, RANBP1, SPHK1, HBQ1, COA4, IGHJ1, MIMS1, ZC2HC1B, VEGFB, IFT81, KIAA0040, GNLY, SMIM23, PMIS2, TOP1, ALX3, CUX1, ZFP3, NHP2,
HAO2, DBNDD2, UBXN11, LIG1, KCNT2, EDN1, OSGIN2, KRTAP10-8, BIK, RHAG, ELFN2, ARX, GNA12, HSD17B10, SPDL1, WWP2, RPS6KA3, TMOD2, MLKL, RAB34, CCN1, MYO1B, NBR1, SLC22A11, RHOT1,
ELP2, PCBD1, KCNS3, C19orf18, LDHD, DUS2, SRSF10, NEK1, RNF126, OTOP1, FAM8A1, SMIM11B, BECN1, DOCK6, ZNF594, ECSCR, IRGM, RBM28, ADCY10, PPM1N, SYNPO2L, ROPN1, FAM9B, SHMT2, DRD3,
FUNDC2, ARF1, CABLES2, PROC, HOMEZ, PFDN1, HBB, MAF, FAF1, IGF2R, APOA2, ZNF197, ATP5ME, PCYOX1L, HECTD3, OST4, PPARA, INA, BLOC1S4, HMG20A, SIRPD, ADRA2B, ARL14EPL, PMP22, TENT5A,
SLC25A19, GATA1, TSNAX, IRF9, PACRG, SMPDL3B, PSMD8, JUNB, TRAK2, SLC17A4, EMP1, RUMY1, HNRNPR, POLR2E, SOX4, PRKCH, CD3G, NRF1, KYNU, NKAP, AKR1B10, SMIM31, SAAL1, NFIC, PRR23C,
SPMAP2L, CAPN15, EIF4E1B, TMEM116, GPX1, SMPDL3A, HTR2C, SIVA1, SSB, ACTR3C, G2E3, CLEC12B, PPIG, NDUFA13, CCL15, CCSAP, SEC24D, C1orf53, PLVAP, VMP1, CHMP4C, ZNF697, TMEM165, CCP110, IGF2BP1,
NKX2-5, MARK4, ZNF679, RBM4B, CRMP1, MAZ, EIF2B2, SCGB2A1, PGCKA1, ABHD11, FADS1, BBS2, UBTD1, DDX41, SLC15A2, HDDC3, FGG, MCTP2, FHIP2A, CCDC86, UGT2B28, PDCD11, FLRT3, FBXW2, GBX1,
GANAB, CPSF3, TOR1B, STARD3, TAMALIN, EOLA2, DMRTA1, PER1, CYFIP1, ASAP2, SLC66A1, PLD5, KATNAL1, GMEB2, DNAJB12, PON3, CDKL2, BRINP2, EEF1AKMT2, TUBG2, SCGB3A1, SEC11A, SSX2IP, PITPNB, UHRF1,
AVPR1A, TLCD5, CCDC121, C22orf42, MOCS3, MIER1, ACAD8, CLK2, MYO5C, MAP4K1, UQCRC1, MRPL11, PPP1R7, SPC24, ARMCX2, LRRIQ3, ZKSCAN2, CCDC192, TIMP2, WBP1L, RTBDN, C1GALT1C1L, LAMB2, FABP5, USP18,
LSM6, SLC6A9, NBPF9, LRP2, ANXA1, ALB, CXCR1, KAZN, LDLRAP1, STOX2, SYPL1, WDR41, TIMM8B, GFRA1, YIF1A, GATD1, DIO1, TMEM18, EPHB3, P2RY11, PISD, HID1, MTHFD1L, PHAX, BCAR1,
UTP3, PDCD6IP, FBXW7, FSBP, SUCLG2, ARL15, TESK2, IRAK1BP1, OR10C1, ELSPBP1, SNX11, TLCD4-RWDD3, CNIH3, CCDC14, THAP6, TRIM31, RPE, YWHAH, GPR180, S1PR4, C1orf116, SSMEM1, SRPX2, TAF1B, DCUN1D2,
CDKL3, SLC66A3, DRC9, ZNF366, RWDD2B, H2BC1, LRRC17, NDUFB2, TMEM14C, INTS14, SLC11A2, RIMS2, NHS, NLGN2, ICOS, PLA2G12B, PCDHGA2, MAGEB10, CNN1, TLR3, MELK, GSS, CDC42EP4, RAB2B, IQCC,
COL9A2, TRAJ35, KCNJ16, CLDN11, XRCC5, DRC4, KCNK5, TNK2, RTL3, EZR, VEZF1, TPM3, KLF14, STYX, UPK1A, NME3, TVP23A, PTTG2, SQLE, SLC12A2, TMEM105, ZNF274, GJB1, CDADC1, MT-CO3,
IFIT5, DECR1, ETNPPL, PRKAB1, SYT2, PTGES, STPG4, NMRK1, CERS6, UGT1A8, LTA4H, ADSS2, TIGD5, DONSON, NOL3, EYA4, PHF5A, ABHD5, TFB1M, INSM2, XKR9, EME2, RPL27, TMEM109, ZNRF1
